Organism: Homo sapiens
Source: Probes & Drugs

Targets (5):
- PLAU (plasminogen activator, urokinase): biochemical pActivity 6.19
- PLG (plasminogen): biochemical pActivity 6.36
- F2 (coagulation factor II, thrombin): biochemical pActivity 5.48
- ST14 (ST14 transmembrane serine protease matriptase): biochemical pActivity 6.77
- F10 (coagulation factor X): biochemical pActivity 4.82

Compound: PD059358
